# CD4+ Memory T Cell, spleen

Organism: Homo sapiens
Source: Human Reference Atlas ASCT+B tables
Organ: spleen
References: https://doi.org/10.1111/j.1365-2362.2006.01626.x; https://doi.org/10.1186/s13059-019-1906-x

Gene markers (3):
CD8a+, CD4-, CD3+

Protein markers (4):
CD27+, CD3+, CD4+, CD45RA-

Located in: Periarteriolar Lymphoid Sheath (PALS)
